# Malignant neoplasm of kidney

Organism: Homo sapiens
Source: Enrichr library DisGeNET
Set type: genes associated with a disease
Resource: https://www.disgenet.org

Genes (420):
GPNMB, HIF1A, HGF, CCNG2, TP53, CAMKMT, SLC49A4, LARP6, HPGDS, MIRLET7I, DNM3, QSOX1, SETD2, UBE2T, CRHBP, SLC16A3, PDX1, MIR183, GLO1, HOXC@, SFRP1, HNF4A, BTG3, DDT, ROCK1,
SPINK1, BCL2, MCAM, FLCN, HLA-C, AKT1, CTAG1A, SARDH, LEP, RBMS3, CYP11B2, TFEB, AMER1, CYP17A1, TGFA, PDHX, ALDH9A1, CASP1, NMU, GRHL2, SLC25A3, CALM1, KRIT1, MTOR, CRTC1,
SNAI1, CALM3, SLC3A2, EPHB2, AKT1S1, BTG2, VMP1, OGG1, MIR155, PTBP1, GDE1, MAD2L1, MIR17HG, FASN, MIR21, BHD, KYAT1, PIK3CD, MAP1LC3C, RALBP1, CABIN1, APAF1, FSD1, NR1I2, PAX2,
COMT, CUX1, PLK1, L1CAM, PTEN, MELK, PYCARD, IFNG, EGFR, XIAP, SPP1, RCHY1, MIR708, PPARA, ANXA5, GRP, MIR145, UNC5D, PSMD8, CDKN2A, CTNNB1, SPAG9, ISG20, FHIT, AMACR,
EIF4EBP1, PIK3R1, NR5A1, XRCC1, HSF1, NLRP1, PTPRU, PTGS2, SDHB, HMOX1, PER2, DMRT1, UNC5C, TSC1, FSD1L, CLOCK, LRRC4, MYC, GLRX3, MAPK8, ADAM10, CDCP1, MAPK3, TPH1, IL10,
PCLAF, MPG, FBXW7, SFRP5, TYMS, MIR211, FN1, MIR23B, ENG, SLC2A1, VIM, RAF1, C1orf52, SYVN1, CD274, MLRL, UGT2B7, KDM5C, DLL4, CTSK, ERVE-4, SMAD4, MIR210, MYCL, PAK1,
TNF, BAP1, GSTM1, RASSF5, MALAT1, IGFBP3, BIRC5, MMP2, EPOR, DEFB1, RASSF1, SULF2, IGFBP7, SFPQ, CAV1, MDM2, PLAGL1, KLF4, FOXO3, NOB1, TBC1D9, AHR, KANK1, ARHGAP24, IDH1,
DLEC1, RANBP1, MIR17, ACE, ICAM1, GATA3, BCOR, MAP1LC3B, MIR34A, MAML1, AXL, ST6GALNAC6, NDRG1, RHEB, USH1C, GLS, MC2R, PDCD4, EPAS1, CXCL12, MSH3, GJB1, EPO, EZH2, SRRM2,
XPO1, DERL3, CDKN1B, LINC-ROR, PRKCZ, CYP1B1, HLTF, ANXA2, ROBO1, COPS5, DAPK1, EGLN3, IL31RA, TP73, VHL, ATAT1, MUC1, TNFSF10, COL1A1, PBRM1, STAT3, FGF2, HAVCR1, LATS1, SDHD,
TAT, PSMD4, ESM1, MARCKS, THRB, SMARCA1, LDHA, BRCA2, BNIP3, CA9, PKD1, MIR646, IL2, SLC11A2, SLC12A3, IKBKB, CYP1A1, COPS8, IRAIN, ATP7B, ADAM17, CDKN1A, ABCB1, EGF, SOD2,
BRAF, CXCR4, ARC, PTHLH, ZEB1, NPPA, CSF2, JADE1, NME1, SLC16A4, UHRF1, TFE3, NQO1, B2M, PRKCA, HAMP, BLCAP, APC, MIR452, PRKN, FOLH1, FH, TIMM8A, PWAR1, TESC,
CXCR3, KLK3, APH1A, PIK3CB, SRSF1, FRZB, MAK16, RAP1GAP, ITPR1, GIPC1, IFNA13, SQSTM1, CRYZ, ERBB2, MAPK1, MIR224, TUBB, IL2RA, SOSTDC1, DIO1, SUPT20H, MXI1, HSP90AA1, RBM38, ZBTB7C,
SFRP2, MSH2, DKK3, CASP3, FIGNL1, CDK2, ANGPTL4, MOK, CCND1, PDIK1L, HRC, RARA, ADAM9, KDR, CDH6, CALM2, CHMP2B, DKK1, AGER, MLH1, TCF4, PIK3CG, IL6, TNFRSF9, PIK3CA,
TSC2, TNS1, PLA2R1, ISYNA1, ACKR3, ZEB2, MIR494, ABCC2, CASP5, TPT1, PYCR1, GRN, NF2, EPB41L5, CYP11B1, MITF, UBA52, MUL1, SGK1, ZNF154, KLLN, CTAG1B, PROM1, MIR490, MIR1260B,
CHL1, SLC52A2, ESCO2, TNK2, CDH1, GSTT1, BBS2, MMP9, SPHK1, SDS, MAP2K1, VDR, ADAM2, IGF1R, AURKA, PNO1, F2R, DDR1, NFKB1, RAB14, ERCC6L, SLC5A5, UCHL1, ARID1A, MIR214,
OSGIN1, GRPR, TIMP3, CBLL2, VEGFA, CXCL16, CD44, LEPR, IL32, TGFB1, MIR27B, MCL1, MYLK, REG1A, CP, ATP1B1, IFNA1, MME, WT1, BCL2L12, TRPC4, FLT1, PITX2, CIB1, SF3B3,
S100A8, MIR148A, RNF139, ARSF, SPOP, EGR1, WIF1, TCHP, MIR205, MIR15A, MET, PRODH, NOS2, TRPM8, RAB40B, DKK2, RPSA, CCR4, SEMA3B, PIN1
